Splenic Perifollicular Zone macrophage - Spleen
Homo sapiens, Enrichr library HuBMAP ASCTplusB augmented 2022

Set type: marker genes of a cell type
Resource: https://hubmapconsortium.github.io/ccf-asct-reporter/

Genes (103):
- ABCC3 (ATP binding cassette subfamily C member 3)
- ACVRL1 (activin A receptor like type 1)
- ADAMTS2 (ADAM metallopeptidase with thrombospondin type 1 motif 2)
- ADAP2 (ArfGAP with dual PH domains 2)
- ALDH1A1 (aldehyde dehydrogenase 1 family member A1)
- APOC1 (apolipoprotein C1)
- APOE (apolipoprotein E)
- AQP9 (aquaporin 9)
- C1orf54 (chromosome 1 open reading frame 54)
- C1QA (complement C1q A chain)
- C1QB (complement C1q B chain)
- C1QC (complement C1q C chain)
- C2 (complement C2)
- CASP5 (caspase 5)
- CAVIN2 (caveolae associated protein 2)
- CCL24 (C-C motif chemokine ligand 24)
- CD14 (CD14 molecule)
- CD163 (CD163 molecule)
- CD163L1 (CD163 molecule like 1)
- CD209 (CD209 molecule)
- CD36 (CD36 molecule (CD36 blood group))
- CD5L (CD5 molecule like)
- CD68 (CD68 molecule)
- CDC42EP4 (CDC42 effector protein 4)
- CETP (cholesteryl ester transfer protein)
- CMKLR1 (chemerin chemokine-like receptor 1)
- COL4A2 (collagen type IV alpha 2 chain)
- CROCC2 (ciliary rootlet coiled-coil, rootletin family member 2)
- CSF1R (colony stimulating factor 1 receptor)
- CXCL12 (C-X-C motif chemokine ligand 12)
- CXCR2P1 (C-X-C motif chemokine receptor 2 pseudogene 1)
- DAAM2 (dishevelled associated activator of morphogenesis 2)
- DAB2 (DAB adaptor protein 2)
- DSC2 (desmocollin 2)
- DYSF (dysferlin)
- EDNRB (endothelin receptor type B)
- EPB41L3 (erythrocyte membrane protein band 4.1 like 3)
- F13A1 (coagulation factor XIII A chain)
- FCGR3A (Fc gamma receptor IIIa)
- FCGR3B (Fc gamma receptor IIIb)
- FPR1 (formyl peptide receptor 1)
- FPR2 (formyl peptide receptor 2)
- GASK1B (golgi associated kinase 1B)
- GPX3 (glutathione peroxidase 3)
- HGF (hepatocyte growth factor)
- HK3 (hexokinase 3)
- HMOX1 (heme oxygenase 1)
- HSPB8 (heat shock protein family B (small) member 8)
- IGSF21 (immunoglobin superfamily member 21)
- IGSF6 (immunoglobulin superfamily member 6)
- ITGB5 (integrin subunit beta 5)
- KCNMA1 (potassium calcium-activated channel subfamily M alpha 1)
- LAMB2 (laminin subunit beta 2)
- LILRA1 (leukocyte immunoglobulin like receptor A1)
- LILRB1 (leukocyte immunoglobulin like receptor B1)
- LILRB5 (leukocyte immunoglobulin like receptor B5)
- LIMCH1 (LIM and calponin homology domains 1)
- LYVE1 (lymphatic vessel endothelial hyaluronan receptor 1)
- MARCO (macrophage receptor with collagenous structure)
- MGAM (maltase-glucoamylase)
- MRAS (muscle RAS oncogene homolog)
- MRC1 (mannose receptor C-type 1)
- MS4A4A (membrane spanning 4-domains A4A)
- MS4A7 (membrane spanning 4-domains A7)
- NAIP (NLR family apoptosis inhibitory protein)
- NFAM1 (NFAT activating protein with ITAM motif 1)
- NOTCH3 (notch receptor 3)
- NPL (N-acetylneuraminate pyruvate lyase)
- OLFML2B (olfactomedin like 2B)
- P2RY13 (purinergic receptor P2Y13)
- P3H2 (prolyl 3-hydroxylase 2)
- PDK4 (pyruvate dehydrogenase kinase 4)
- PLVAP (plasmalemma vesicle associated protein)
- PTAFR (platelet activating factor receptor)
- RAB3IL1 (RAB3A interacting protein like 1)
- RBP7 (retinol binding protein 7)
- RNASE1 (ribonuclease A family member 1, pancreatic)
- SCARB2 (scavenger receptor class B member 2)
- SDC2 (syndecan 2)
- SELENOP (selenoprotein P)
- SIGLEC1 (sialic acid binding Ig like lectin 1)
- SIGLEC11 (sialic acid binding Ig like lectin 11)
- SIGLEC16 (sialic acid binding Ig like lectin 16 (gene/pseudogene))
- SIRPB2 (signal regulatory protein beta 2)
- SLC1A3 (solute carrier family 1 member 3)
- SLC24A4 (solute carrier family 24 member 4)
- SLC37A2 (solute carrier family 37 member 2)
- SLC7A8 (solute carrier family 7 member 8)
- SLCO2B1 (solute carrier organic anion transporter family member 2B1)
- SPIC (Spi-C transcription factor)
- STAB1 (stabilin 1)
- TDRD10 (tudor domain containing 10)
- THBD (thrombomodulin)
- TLR4 (toll like receptor 4)
- TLR8 (toll like receptor 8)
- TMEM37 (transmembrane protein 37)
- TMIGD3 (transmembrane and immunoglobulin domain containing 3)
- TMTC1 (transmembrane O-mannosyltransferase targeting cadherins 1)
- TRPV4 (transient receptor potential cation channel subfamily V member 4)
- VCAM1 (vascular cell adhesion molecule 1)
- VSIG4 (V-set and immunoglobulin domain containing 4)
- WSCD1 (WSC domain sialate O sulfotransferase 1)
- ZNF185 (zinc finger protein 185 with LIM domain)
